Organism: Homo sapiens
Source: Rat Genome Database disease ontology annotations
Evidence codes: IAGP association of genotype and phenotype

Genes annotated directly (1):
- CARD11 (caspase recruitment domain family member 11): IAGP from OMIM; IAGP from ClinVar PMID:23149938; IAGP from ClinVar PMID:24033266; 2 more

Disease: B-CELL EXPANSION WITH NFKB AND T-CELL ANERGY
Identifier: DOID:9005199
Synonyms: BENTA; BENTA DISEASE
Parent terms: is a Persistent Polyclonal B-Cell Lymphocytosis
